# Tonsil-L2-GC-commited MIR155HG-

Organism: Homo sapiens
Source: Enrichr library Azimuth 2023
Set type: marker genes of a cell type
Resource: https://azimuth.hubmapconsortium.org/

Genes (9):
- HLA-DRA (major histocompatibility complex, class II, DR alpha)
- CD72 (CD72 molecule)
- HLA-DQB1 (major histocompatibility complex, class II, DQ beta 1)
- BIRC3 (baculoviral IAP repeat containing 3)
- HLA-DRB1 (major histocompatibility complex, class II, DR beta 1)
- CD83 (CD83 molecule)
- HLA-DQA1 (major histocompatibility complex, class II, DQ alpha 1)
- PARP14 (poly(ADP-ribose) polymerase family member 14)
- PHACTR1 (phosphatase and actin regulator 1)
